Organism: Canis lupus familiaris
Source: Gene Ontology annotations
Aspect: biological process
Evidence codes: IBA biological aspect of ancestor; IEA electronic annotation; IMP mutant phenotype; ISS sequence or structural similarity

Genes annotated directly (9):
- IGF1 (insulin like growth factor 1): involved in, ISS; IBA; IEA
- AQP1 (aquaporin 1): involved in, ISS; IEA
- BIRC5 (baculoviral IAP repeat containing 5): involved in, ISS; IBA; IEA
- MYC (MYC proto-oncogene, bHLH transcription factor): involved in, IMP PMID:19545562
- PTGER2 (prostaglandin E receptor 2): involved in, IMP PMID:21716255
- CLN3 (CLN3 lysosomal/endosomal transmembrane protein, battenin): involved in, IEA; ISS
- DSTYK (dual serine/threonine and tyrosine protein kinase): involved in, IBA; IEA; ISS
- TFAP2B (transcription factor AP-2 beta): involved in, IBA; ISS | acts upstream of negative effect, ISS
- GHRL (ghrelin and obestatin prepropeptide): involved in, ISS; IEA

Genes annotated directly: involved in, IEA (155):
POU3F3, DNAJA3, FIGNL1, MGMT, FAIM, PDPK1, MICAL1, SMAD5, A0A8I3NES3, ATF5, A0A8I3PBX9, IL6, CAT, HDAC1, PLK1, NTSR1, MAMSTR, DDIAS, GREM1, HSF4, GATA1, BAG1, DNAJA1, ATAD3A, GLO1,
XIAP, MTDH, SMAD6, LEF1, LOC119881670, LOC102156380, HAX1, PRAME, ZNF830, FAS, GAS1, PRLR, HCK, SOX10, SIAH2, NPM1, SON, OSR1, GATA6, DSG2, SOX8, ITCH, NIBAN2, HSPA5, PINK1,
PDCD10, RPS6KA3, TNFRSF18, NTRK1, HYPK, ERFE, CHD8, PRELID1, TAF9B, PROC, GCG, COPS5, GMEB1, SND1, RELA, MED1, FOXO1, RPS6KB1, CAAP1, FKBP8, HYOU1, CDK1, FFAR4, POU4F1, MAPK7,
CIAPIN1, MT-III, PSEN1, MRE11, CTNNB1, RNF144B, NUPR1, PHIP, A0A8I3MQ85, AGAP2, CITED2, PPT1, ANGPT4, MDM2, NR1H4, CD40LG, OPN3, DHRS2, PKHD1, EGR3, PPIF, WNT1, NAA38, PRKAA2, SFRP1,
CRYAB, FOXE3, FHL2, TEK, MDM4, HIP1R, GCLC, SUPV3L1, NUGGC, COMP, ASCL1, A0A8I3RRG9, WNT5A, KIF14, VTCN1, TMIGD1, PRKAA1, MIF, BCL3, XBP1, CARD14, TTC9, AVP, CSF1R, NUAK2,
PLK3, CAPN3, KLHL20, PTK2B, RAF1, GATA4, RASA1, TMBIM4, THBS1, MMP9, TENT5B, CBL, HTR2B, KDR, LOC478277, BRAF, ANP32B, PSMD10, ANKLE2, SIX4, AXL, IER3, ANGPTL4, SNCA, A0A8I3NQX9,
BCL2L1, LAMTOR5, PRMT1, NUP62, ANGPT1

Genes annotated directly: involved in, IBA; IEA (35):
- A0A8I3MRG3
- A0A8I3NCX3
- A0A8I3P1Q5
- A0A8I3PSK4
- AFMID (arylformamidase)
- API5 (apoptosis inhibitor 5)
- AREL1 (apoptosis resistant E3 ubiquitin protein ligase 1)
- ARHGAP10 (Rho GTPase activating protein 10)
- BIRC2 (baculoviral IAP repeat containing 2)
- BIRC3 (baculoviral IAP repeat containing 3)
- BIRC7 (baculoviral IAP repeat containing 7)
- CRYAA (crystallin alpha A)
- EGFR (epidermal growth factor receptor)
- ERBB3 (erb-b2 receptor tyrosine kinase 3)
- ERBB4 (erb-b2 receptor tyrosine kinase 4)
- FATE1 (fetal and adult testis expressed 1)
- GAS6 (growth arrest specific 6)
- HGF (hepatocyte growth factor)
- HSPB2 (heat shock protein family B (small) member 2)
- HSPB6 (heat shock protein family B (small) member 6)
- LOC119878191 (HIG1 domain family member 1A, mitochondrial)
- LOC611067 (prothymosin alpha-like)
- MCL1 (MCL1 apoptosis regulator, BCL2 family member)
- MIEN1 (migration and invasion enhancer 1)
- NAA35 (N-alpha-acetyltransferase 35, NatC auxiliary subunit)
- PTMA (prothymosin alpha)
- PTMS (parathymosin)
- RHBDD1 (rhomboid domain containing 1)
- SH3RF1 (SH3 domain containing ring finger 1)
- SH3RF2 (SH3 domain containing ring finger 2)
- SPHK1 (sphingosine kinase 1)
- TAX1BP1 (Tax1 binding protein 1)
- TSC22D1 (TSC22 domain family member 1)
- UBE2Z (ubiquitin conjugating enzyme E2 Z)
- WT1 (WT1 transcription factor)

Genes annotated directly: involved in, IBA (7):
- A0A8I3MJC5
- AKT3 (AKT serine/threonine kinase 3)
- BCL2L2 (BCL2 like 2)
- BOK (BCL2 family apoptosis regulator BOK)
- CERKL (ceramide kinase like)
- SH3RF3 (SH3 domain containing ring finger 3)
- TRIAP1 (TP53 regulated inhibitor of apoptosis 1)

Genes annotated directly: involved in, IEA; IBA (7):
- BCL2 (BCL2 apoptosis regulator)
- BCL2A1 (BCL2 related protein A1)
- CD27 (CD27 molecule)
- ERBB2 (erb-b2 receptor tyrosine kinase 2)
- HSPB1 (heat shock protein family B (small) member 1)
- PIM2 (Pim-2 proto-oncogene, serine/threonine kinase)
- PIM3 (Pim-3 proto-oncogene, serine/threonine kinase)

Genes annotated directly: involved in, ISS (4):
IL4, PDPN, SOX9, VEGFA

Further genes annotated to more specific terms (149):
- PRKCD (protein kinase C delta)
- TMBIM6 (transmembrane BAX inhibitor motif containing 6)
- IL1B (interleukin 1 beta)
- MPV17L (MPV17 mitochondrial inner membrane protein like)
- ARHGEF2 (Rho/Rac guanine nucleotide exchange factor 2)
- PLXND1 (plexin D1)
- EYA1 (EYA transcriptional coactivator and phosphatase 1)
- PPEF2 (protein phosphatase with EF-hand domain 2)
- SERPINE1 (serpin family E member 1)
- STUB1 (STIP1 homology and U-box containing protein 1)
- NTF4 (neurotrophin 4)
- NFATC4 (nuclear factor of activated T cells 4)
- ST3GAL1 (ST3 beta-galactoside alpha-2,3-sialyltransferase 1)
- NME5 (NME/NM23 family member 5)
- SLC35F6 (solute carrier family 35 member F6)
- A0A8I3MYY9
- CIDEA (cell death inducing DFFA like effector a)
- LRP6 (LDL receptor related protein 6)
- DFFA (DNA fragmentation factor subunit alpha)
- CRLF1 (cytokine receptor like factor 1)
- ARMC10 (armadillo repeat containing 10)
- IL13 (interleukin 13)
- ATP5IF1 (ATP synthase inhibitory factor subunit 1)
- POU3F4 (POU class 3 homeobox 4)
- PEA15 (proliferation and apoptosis adaptor protein 15)
- HMOX1 (heme oxygenase 1)
- WNT16 (Wnt family member 16)
- A0A8I3RYY8
- RNF34 (ring finger protein 34)
- MAPK8IP2 (mitogen-activated protein kinase 8 interacting protein 2)
- PARL (presenilin associated rhomboid like)
- SNAI1 (snail family transcriptional repressor 1)
- PLA2G3 (phospholipase A2 group III)
- EN1 (engrailed homeobox 1)
- BAG3 (BAG cochaperone 3)
- TSC22D3 (TSC22 domain family member 3)
- SLC25A6 (solute carrier family 25 member 6)
- ATAD5 (ATPase family AAA domain containing 5)
- MAZ (MYC associated zinc finger protein)
- BDNF (brain derived neurotrophic factor)
- CCL19 (C-C motif chemokine ligand 19)
- SLC1A1 (solute carrier family 1 member 1)
- IFI6 (interferon alpha inducible protein 6)
- SELENOS (selenoprotein S)
- HERPUD1 (homocysteine inducible ER protein with ubiquitin like domain 1)
- ACKR3 (atypical chemokine receptor 3)
- FOXB1 (forkhead box B1)
- CSF2 (colony stimulating factor 2)
- GSK3B (glycogen synthase kinase 3 beta)
- LRRK2 (leucine rich repeat kinase 2)
- BCL10 (BCL10 immune signaling adaptor)
- NPPC (natriuretic peptide C)
- EYA3 (EYA transcriptional coactivator and phosphatase 3)
- YAP1 (Yes1 associated transcriptional regulator)
- UNC5B (unc-5 netrin receptor B)
- ITGAV (integrin subunit alpha V)
- SFRP2 (secreted frizzled related protein 2)
- ITGA5 (integrin subunit alpha 5)
- TNF (tumor necrosis factor)
- TNIP2 (TNFAIP3 interacting protein 2)
- SLC25A4 (solute carrier family 25 member 4)
- GATA3 (GATA binding protein 3)
- TERT (telomerase reverse transcriptase)
- PRKCI (protein kinase C iota)
- FZD1 (frizzled class receptor 1)
- DNMT1 (DNA methyltransferase 1)
- VPS54 (VPS54 subunit of GARP complex)
- HCLS1 (hematopoietic cell-specific Lyn substrate 1)
- FAIM2
- LOC119874625 (prolactin-inducible protein homolog)
- EYA2 (EYA transcriptional coactivator and phosphatase 2)
- SNAI2 (snail family transcriptional repressor 2)
- CDKN2D (cyclin dependent kinase inhibitor 2D)
- NTF3 (neurotrophin 3)
- LGALS3 (galectin 3)
- SYVN1 (synoviolin 1)
- CHL1 (cell adhesion molecule L1 like)
- ZPR1 (ZPR1 zinc finger)
- TMBIM1 (transmembrane BAX inhibitor motif containing 1)
- PRKCH (protein kinase C eta)
- CFLAR (CASP8 and FADD like apoptosis regulator)
- GHITM (growth hormone inducible transmembrane protein)
- CREB3 (cAMP responsive element binding protein 3)
- IRS2 (insulin receptor substrate 2)
- TLE1 (TLE family member 1, transcriptional corepressor)
- EYA4 (EYA transcriptional coactivator and phosphatase 4)
- HAND2 (heart and neural crest derivatives expressed 2)
- ZFP91 (ZFP91 zinc finger protein, atypical E3 ubiquitin ligase)
- GPX1 (glutathione peroxidase 1)
- MARCHF7 (membrane associated ring-CH-type finger 7)
- SCG2 (secretogranin II)
- BRCA1 (BRCA1 DNA repair associated)
- PPP1R10 (protein phosphatase 1 regulatory subunit 10)
- ADRB2 (adrenoceptor beta 2)
- NR4A2 (nuclear receptor subfamily 4 group A member 2)
- CXCL12 (C-X-C motif chemokine ligand 12)
- PPEF1 (protein phosphatase with EF-hand domain 1)
- FADD (Fas associated via death domain)
- SLC25A31 (solute carrier family 25 member 31)
- GDNF (glial cell derived neurotrophic factor)
- PTRH2 (peptidyl-tRNA hydrolase 2)
- SOD2 (superoxide dismutase 2)
- FGF20 (fibroblast growth factor 20)
- CAV1 (caveolin 1)
- NGF (nerve growth factor)
- WFS1 (wolframin ER transmembrane glycoprotein)
- EN2 (engrailed homeobox 2)
- HTT (huntingtin)
- KDM1A (lysine demethylase 1A)
- BAG5 (BAG cochaperone 5)
- MERTK (MER proto-oncogene, tyrosine kinase)
- CLU (clusterin)
- IL27RA (interleukin 27 receptor subunit alpha)
- NFE2L2 (NFE2 like bZIP transcription factor 2)
- TOX3 (TOX high mobility group box family member 3)
- RIPK1 (receptor interacting serine/threonine kinase 1)
- ISL1 (ISL LIM homeobox 1)
- LYPD3 (LY6/PLAUR domain containing 3)
- ACVR1 (activin A receptor type 1)
- ACAA2 (acetyl-CoA acyltransferase 2)
- BMP4 (bone morphogenetic protein 4)
- GATA2 (GATA binding protein 2)
- CXCR3 (C-X-C motif chemokine receptor 3)
- FGG (fibrinogen gamma chain)
- IKBKG (inhibitor of nuclear factor kappa B kinase regulatory subunit gamma)
- SERPINB13 (serpin family B member 13)
- DIPK2A (divergent protein kinase domain 2A)
- CCAR2 (cell cycle and apoptosis regulator 2)
- TMEM161A (transmembrane protein 161A)
- PTPN1 (protein tyrosine phosphatase non-receptor type 1)
- FZD3 (frizzled class receptor 3)
- APOH (apolipoprotein H)
- CCL21 (C-C motif chemokine ligand 21)
- SEMA3E (semaphorin 3E)
- NDNF (neuron derived neurotrophic factor)
- SLC25A5 (solute carrier family 25 member 5)
- A0A8I3Q5C3
- KRIT1 (KRIT1 ankyrin repeat containing)
- TRIM32 (tripartite motif containing 32)
- FZD9 (frizzled class receptor 9)
- AR (androgen receptor)
- QARS1 (glutaminyl-tRNA synthetase 1)
- PRKN (parkin RBR E3 ubiquitin protein ligase)
- NOTCH1 (notch receptor 1)
- CITED1 (Cbp/p300 interacting transactivator with Glu/Asp rich carboxy-terminal domain 1)
- FGB (fibrinogen beta chain)
- HIF1A (hypoxia inducible factor 1 subunit alpha)
- CD74 (CD74 molecule)
- ATF4 (activating transcription factor 4)

GO term: negative regulation of apoptotic process
Any process that stops, prevents, or reduces the frequency, rate or extent of cell death by apoptotic process.
Identifier: GO:0043066
Synonyms: anti-apoptosis; down regulation of apoptosis; down-regulation of apoptosis; downregulation of apoptosis
Parent terms: is a regulation of apoptotic process; is a negative regulation of programmed cell death
Regulates: negatively regulates apoptotic process
Child terms with annotated genes: negative regulation of muscle cell apoptotic process (16); negative regulation of myeloid cell apoptotic process (3); negative regulation of glial cell apoptotic process (4); negative regulation of neuron apoptotic process (47); negative regulation of apoptotic process in bone marrow cell (1); negative regulation of execution phase of apoptosis (5); negative regulation of epithelial cell apoptotic process (7); negative regulation of leukocyte apoptotic process (16); negative regulation of fibroblast apoptotic process (2); negative regulation of endothelial cell apoptotic process (14); negative regulation of anoikis (8); negative regulation of mesenchymal cell apoptotic process (1); negative regulation of apoptotic signaling pathway (109)
